GO term: Sec61 translocon complex binding
Species: Sus scrofa
Database: Gene Ontology annotations
Description: Binding to a Sec61 translocon complex.
Identifier: GO:0106138
Parent terms: is a protein-containing complex binding
Aspect: molecular function
Evidence codes: IEA electronic annotation

Genes annotated directly (1):
- CFTR (CF transmembrane conductance regulator): enables, IEA
